GO term: exogenous lipid antigen binding
Species: Bos taurus
Database: Gene Ontology annotations
Description: Binding to an exogenous lipid antigen (examples include microbial lipids and glycolipids).
Identifier: GO:0030884
Parent terms: is a lipid antigen binding
Aspect: molecular function
Evidence codes: IBA biological aspect of ancestor

Genes annotated directly: enables, IBA (5):
CD1D, CD1A, G3X693, CD1E, CD1B5
